Organism: Homo sapiens
Source: Probes & Drugs

Targets (5):
- F10 (coagulation factor X): covalent
- F2 (coagulation factor II, thrombin): biochemical pActivity 4.49
- PLAT (plasminogen activator, tissue type): biochemical pActivity 4.44
- PLAU (plasminogen activator, urokinase): covalent; biochemical pActivity 8.14
- PLG (plasminogen): biochemical pActivity 4.24

Compound: PD134844
